GO term: transepithelial transport
Species: Gallus gallus
Database: Gene Ontology annotations
Description: The directed movement of a substance from one side of an epithelium to the other.
Identifier: GO:0070633
Parent terms: is a transport
Child terms with annotated genes: transepithelial chloride transport (5); epithelial fluid transport (6); transepithelial ammonium transport (4)
Aspect: biological process
Evidence codes: IEA electronic annotation

Genes annotated directly: involved in, IEA (6):
- PARP12 (poly(ADP-ribose) polymerase family member 12)
- TSTD1 (thiosulfate sulfurtransferase like domain containing 1)
- PRKD1 (protein kinase D1)
- ABCC1 (ATP binding cassette subfamily C member 1)
- ABCB1LA (ATP-binding cassette, sub-family B (MDR/TAP), member 1-like A)
- GOLGA1 (golgin A1)

Further genes annotated to more specific terms (14):
- ITPR1 (inositol 1,4,5-trisphosphate receptor type 1)
- RHBG (Rh family B glycoprotein)
- RHCG (Rh family C glycoprotein)
- CFTR (cystic fibrosis transmembrane conductance regulator)
- P2RY4 (pyrimidinergic receptor P2Y4)
- SLC5A1 (solute carrier family 5 member 1)
- AQP1 (aquaporin 1)
- AHCYL1 (adenosylhomocysteinase like 1)
- CLCN7 (chloride voltage-gated channel 7)
- BEST1 (bestrophin 1)
- SLC9A4 (solute carrier family 9 member A4)
- SLC26A6 (solute carrier family 26 member 6)
- SLC12A2 (solute carrier family 12 member 2)
- PKP1 (plakophilin 1)
